Organism: Homo sapiens
Source: miEAA, miRTarBase mature

microRNAs (24):
hsa-miR-15a-5p, hsa-miR-15b-5p, hsa-miR-16-5p, hsa-miR-195-5p, hsa-miR-214-3p, hsa-miR-30a-5p, hsa-miR-30b-5p, hsa-miR-30c-5p, hsa-miR-30d-5p, hsa-miR-30e-5p, hsa-miR-3194-5p, hsa-miR-3619-5p, hsa-miR-424-5p, hsa-miR-4690-5p, hsa-miR-4691-3p, hsa-miR-4720-3p, hsa-miR-497-5p, hsa-miR-6512-3p, hsa-miR-6720-5p, hsa-miR-6746-3p, hsa-miR-6838-5p, hsa-miR-6849-3p, hsa-miR-6858-3p, hsa-miR-761

microRNA set: ZNRF1
